fructose 16-bisphosphate metabolic process
Homo sapiens, miEAA, miRPathDB GO Biological process mature

microRNAs (2):
- hsa-miR-27a-3p
- hsa-miR-3925-3p
